G protein-coupled ATP receptor activity
Gallus gallus, Gene Ontology annotations

Combining with ATP and transmitting the signal across the membrane by activating an associated G-protein; promotes the exchange of GDP for GTP on the alpha subunit of a heterotrimeric G-protein complex.

Identifier: GO:0045031
Parent terms: is a G protein-coupled purinergic nucleotide receptor activity
Aspect: molecular function
Evidence codes: IBA biological aspect of ancestor

Genes annotated directly (1):
- P2RY1 (purinergic receptor P2Y1): enables, IBA
